microRNA set: URGCP
Species: Homo sapiens
Database: miEAA, miRTarBase mature

microRNAs (16):
- hsa-miR-10a-5p
- hsa-miR-10b-5p
- hsa-miR-3120-5p
- hsa-miR-3190-5p
- hsa-miR-339-5p
- hsa-miR-3926
- hsa-miR-4421
- hsa-miR-4786-5p
- hsa-miR-484
- hsa-miR-548s
- hsa-miR-5699-3p
- hsa-miR-595
- hsa-miR-6732-3p
- hsa-miR-6849-3p
- hsa-miR-769-5p
- hsa-miR-877-3p
